microRNA: mmu-miR-5626-3p
Species: Mus musculus
Database: DIANA-TarBase v9

Targets supported by HITS-CLIP (8):
- 0610030E20Rik (RIKEN cDNA 0610030E20 gene)
- Pigs (phosphatidylinositol glycan anchor biosynthesis, class S)
- Pank3 (pantothenate kinase 3)
- Ndufaf4 (NADH:ubiquinone oxidoreductase complex assembly factor 4)
- Pip4p2 (phosphatidylinositol-4,5-bisphosphate 4-phosphatase 2)
- Sik3 (SIK family kinase 3)
- Lrrc8c (leucine rich repeat containing 8 family, member C)
- Nbeal2 (neurobeachin-like 2)
